Gene set: ZNF35
Species: Homo sapiens
Database: Harmonizome dataset JASPAR Predicted Human Transcription Factor Targets 2025
Description: zinc finger protein 35.  (NCBI Entrez Gene Database, 7584)
Link: https://ncbi.nlm.nih.gov/gene/7584
Set type: transcription factor
Association: target gene-transcription factor associations predicted using known transcription factor binding site motifs
Measurement: association by computational motif search

Genes (2035):
H4C15, H3C7, CST8, DCAF13, H2BC4, OR4M2B, MACC1, TRPA1, WWTR1, UBE2E3, TMEM225B, OR6C6, GYPE, LIPI, DDI2, SLC25A32, POSTN, OR10AG1, COPS2, ADAMDEC1, OR4K14, MPZL3, OR5T2, DMD, IL12RB2,
ELMO2, DEFB134, POU2AF2, NT5C1B-RDH14, OR5AK2, OR5AC2, SLC38A1, OR5M1, SNRNP40, TNPO1, OR2T10, OR5D16, PCDHGA10, CTAGE8, SLITRK6, AP4S1, ZEB1, CREB5, GPR82, KLRC4-KLRK1, OR12D1, TOM1L1, TRHDE, TMPRSS11F, HEPH,
CSNK2A2IP, OR52N4, SLC22A9, RGS18, CCDC172, TSLIG3B, FGF12, PCDHGA9, DYNAP, AKR1C1, OR4K5, MMP12, FPGT-TNNI3K, SCG5, OR5H6, DEFB130A, IGF1, DEFB130B, UGT2B28, OR2T27, DDX18, RHOB, KLK9, CTSV, DYNC1I2,
KIR3DL1, SPMIP7, HLA-DQB2, AMY1B, SELENOP, ALG10B, TMEM176A, CLDN12, RNASE9, TOX4, RAB2B, OR10A5, LYPLAL1, ADH1B, RXFP2, LRRC39, HTN3, MUC15, CRB1, CD86, GSTA5, TXNDC9, TRIM6-TRIM34, ZNF845, F13B,
LYZL1, FABP9, CPA4, GPR141, PCDHGC3, TRIM51, GLYAT, CAPNS2, NAXE, OR5B12, WFDC11, ANKRD61, DSPP, GLMN, MYOT, ZNF451, FAM186A, GRPR, ARHGEF18, FASLG, TRIM64, OR4C6, LURAP1L, COL28A1, MSANTD3-TMEFF1,
NCOR1, ZFAND2B, OR2A25, LDHB, TNKS, PTPRQ, FGF7, SNX24, OTX2, ARHGEF26, TMEM128, NUTM2G, OTOL1, LRRC70, VWA3B, OR5AL1, MROH9, SRFBP1, GIMAP2, SLC22A10, L3MBTL3, OR6K3, USP30, OMD, OR8H1,
OR56B1, KRTAP6-2, TAAR1, OR4F17, IFNE, IQCJ, RAB33B, GRIA4, SASH1, HTR3C, SYT12, MYPN, FAM24A, VPS72, CCDC192, CDH19, NCOA7, PCDHB11, OR14J1, KIR2DS4, KIR2DS2, BAZ2B, ZNF614, C1QBP, CSTA,
IL18, UBE2NL, COL4A6, COL4A5, IFT74, DTX4, ERMN, VPS26A, GSTO1, EPHX4, OR4N5, FDCSP, NEB, OR1L4, FKBP7, OR2M3, FBF1, PRKAR2B, TAF4B, DEFB113, PGM5, DDX60L, OR1C1, FABP2, PRR23D2,
NUBPL, CXXC1, HBS1L, ADGRF1, OR9G9, GCM1, OR52H1, STRIT1, UGT2B10, LCE1A, KIF20B, CALCRL, COPS3, RB1CC1, RBM11, SS18L2, RANBP3L, C1D, KLHL20, ZIM3, ALDH8A1, ADH7, TEX50, OR2T33, CD200R1L,
OR13D1, CD163, MMP10, PHF24, FCER1A, ECT2, DCUN1D5, TAFA1, EVI2A, ARHGAP29, LTBP4, ARF6, CCDC91, CXCL10, MS4A18, CEP152, MYL12B, KIAA0586, PPP1R1C, REELD1, FMO4, ZCCHC17, PCYOX1, ZNF681, SLCO1B3-SLCO1B7,
TAAR8, BUB1B-PAK6, OR8H2, RAB6C, SPINK14, TTC8, CP, TSHB, DTNA, NLGN4Y, GNAI3, MSR1, OR5I1, TRPS1, TM4SF20, ZNF766, ANGPTL5, LYRM9, RERGL, SULT1B1, SLC18A1, PIK3C2G, OR14L1, RPN2, ABCA9,
TNFSF15, OR10G7, SPRYD4, TNFRSF11B, OR10A6, BPY2B, BPY2, ASB11, OR5M8, HTN1, OR56B4, FAM47B, OR2T1, PPFIBP1, OR2M5, NUDT19, ABCA8, GJA9, CD160, OR5J2, GASK1B, SPAG1, CLEC4G, TP63, DDR2,
RNF212B, CLDN10, JAM3, MGAT4C, ASB15, CCR8, ZNF800, NPIPB6, GRAP2, STX19, OR4C11, ARSG, RBM41, KRTAP2-3, OR8H3, OR2L5, MIPEP, AMELX, FCRLB, LUM, SMIM18, MOG, OR5BS1, GEMIN2, RGS1,
IGIP, RTL9, ZBBX, CYSLTR2, REG1A, ODAM, MANEA, ARHGEF33, MYO1A, CD83, MPZ, S1PR1, MIURF, CTSS, ARHGEF7, UQCRC2, AGBL3, CRISP3, TRMU, OR5T3, CFH, GRM3, BCO2, PCDHB7, AMY1A,
DDX1, AIG1, GDAP2, WDR3, SOD3, CRYGS, OR51A4, OR10G8, GNL3, NUDT13, DYNC2LI1, PNRC2, DMAC1, HSD3B2, SERF1A, SERF1B, OR14C36, AMY1C, THEMIS, MCF2, OR4A15, PCDHGA1, ECM2, SLC26A3, FNDC7,
PMM2, UGGT1, KCNJ13, TCEAL1, TTLL10, TCEAL6, CEPT1, TXK, ALG9, RTN4, NME1-NME2, SMOX, MS4A4E, DDX56, SLC1A1, RND3, SLFN14, OR2T5, TRIM26, AKAP17A, CCDC152, DEFB112, TCAIM, PPP1R3A, KRTAP20-2,
CEP135, OR9H1, OR52A5, OR9I1, KLRC4, KLHL12, MYRFL, SYNGAP1, TRAPPC3L, SCPPPQ1, LRTM3, TMEM71, ASB12, RARS2, ORC3, JADE1, GCNT3, POLR3F, TFEC, DEFB105A, LIPH, ITFG1, VDAC2, HHAT, GFI1B,
PCDHGB7, OR8J3, CAV1, ANGPTL3, CD53, OR5L2, CD163L1, CCL23, RBMXL2, OR2L13, ROS1, OR5V1, ELSPBP1, MRPS35, PAX3, SMCO1, SLC45A2, ENTHD1, ZNG1E, ETV2, LIPK, VXN, RANBP17, USP14, DPT,
GIMAP4, HOXC5, MEP1A, CLIC2, NBEA, SELE, LDHD, CD69, PGAP4, OR4E2, CNTF, SLC15A5, LSM5, FZD9, GPR183, SLC17A4, CSRNP3, VRK2, RNF128, MS4A2, ZNF383, ZKSCAN3, PCDHGA2, MLPH, MYLK4,
RAD17, WDR20, HSP90AA1, DMXL1, STIM2, UBN1, ADGRG1, OPRPN, GALNT12, TRAT1, MSTN, FAM81B, MS4A4A, PTGES2, GTF2H2C, DYNLT5, PSMD1, FIBIN, AP3S1, FTO, ABCB1, ZNF507, MLLT10, CGRRF1, PCDHB4,
PPIAL4A, PPIAL4E, CNGB3, PCDHB6, TAS2R46, CYP3A4, STOML3, CUL4B, BPNT1, MGST1, PEX5, RHNO1, POLR1H, IAH1, ZBTB1, STK31, DTD1, PCDHB9, CABS1, CHMP2B, RPF1, SLC35F4, TRAFD1, OR51F2, OR6C3,
TMLHE, SPATA13, RAD50, EPYC, OR11H7, ABHD10, C4BPA, GYS2, CCDC38, LIN7C, OR8D1, ANKFN1, CD2AP, DCBLD1, RNF146, MCCC2, OR2L3, CPA5, HEXD, PRKG1, GPR21, RFPL4AL1, RFPL4A, PMEL, CMTR1,
STATH, CD200R1, MAGED1, SCG2, SCN1A, GPR87, PRB4, KLRC2, CFAP47, OR2G3, OR8G1, TRAK2, TRIM43, ZRANB1, OR10K1, SNAP25, OR2A14, ZXDB, TPST2, PPDPFL, LRRN4, NMUR2, GMNC, DEFB114, RRAD,
IL15, ERC2, OR10A3, TNFRSF19, SGCG, VPS13A, GP5, MOBP, DTHD1, HSPA2, OR6C74, OR4F3, RGS20, CENPQ, SLC5A12, MMUT, CEP128, MYL1, AKR1C3, SEC23B, SPRY1, UTY, CSNK1G3, RPA3, OR2AP1,
ASMT, SPATA7, SPINK13, HYDIN, ADH1A, PIF1, SYTL5, TAAR6, MUC7, PCDHGB3, DUSP19, ANKUB1, TMEM209, REG3G, TAGLN3, CHMP1B, OR1Q1, ITGA3, TRPC7, RNASE3, RIDA, ULK1, FLACC1, PRAMEF8, MRPS17,
HLA-DRB3, P2RY14, ERVK3-1, CDH11, DGKB, ADAM21, OR2B6, OPRM1, COL17A1, TAS2R39, SLC25A26, OR2A42, MBD3L5, CCL7, GPM6A, TMEM14C, WDR76, MFAP1, NOP53, TSHZ1, CMKLR1, PARN, OR14A2, OR2T12, OR13A1,
RASSF9, FLYWCH1, OAS1, H4C7, DDX60, DSG2, YAP1, OR10Z1, CRNKL1, TRIM77, HMGCR, SLC10A5, YY1, MITD1, MRPL30, PRB3, CRIPT, RGL4, HJV, BRIP1, ACTN2, LIMS1, FOXC2, TMEM225, STARD3NL,
SMG8, ARHGEF10, TLR4, ZMAT1, GNPNAT1, NSRP1, SMIM19, RTN3, PRRG4, CYLC2, ANKRD42-DT, AOC3, SLCO1B3, PIAS1, STX12, SP140, TECRL, CHRM5, SACM1L, OR4C13, OR51A7, OR2K2, GPRC5D, GLIS3, CRLF3,
RNLS, PLN, NPFFR2, GRAMD2B, CHD1L, UBE3D, KCNH7, OR4L1, EBLN2, ABRACL, IL23R, PIGT, APOL5, ZNG1B, PITRM1, BTNL8, CCR2, YAE1, EFCAB9, CKMT1A, CKMT1B, INVS, OR6C76, TRIM51G, ARMS2,
SMLR1, P2RY12, UTS2R, TSPAN19, LRRIQ1, GABRA2, RUNX2, ZNF286A, OR5L1, ERCC6L2, GCG, PTGS1, UBQLN2, OR6F1, DISC1, OR2G6, PLAC1, LNX1, MED6, ADGRG4, GULP1, ZFP69B, GPR65, JCHAIN, ENSA,
PCDHB5, LARP7, ATP23, LRRC74A, ANGEL1, NME1, CLVS1, PIH1D2, NKAPD1, SPC25, NTRK2, STXBP3, LCOR, IFIT2, ESD, NFKB2, OR2G2, KRTAP3-3, SEMA3C, HMMR, SEC24B, KRTAP20-3, TUSC3, DSG4, SPATA18,
TMEM236, RALGPS2, NRN1, COL3A1, PLSCR2, DEK, ARHGAP42, CLEC2A, GSTA1, ANKEF1, ITIH5, VIM, ARRDC3, DNAJC10, MCMDC2, PDCL2, DNAH14, FAM110B, CEP15, AREG, LIPM, KRTAP5-7, CHAC2, ANKS4B, PHC1,
ETDC, FAM47C, ZMYM4, COG3, AASDHPPT, LRIF1, OR2AK2, SCN2A, MYH4, OR10D3, PFDN4, SF3B3, CRX, EXOG, EQTN, GALNTL6, SEC16B, SLC44A5, ALOX15B, FAM217A, PRKG2, ATP6V1C1, COX7B, NPVF, PSORS1C1,
CDHR4, PEX39, MARCO, KRTAP15-1, PON3, ZDHHC5, TRNT1, TSLP, OR51B4, GPHRA, NEK6, NBPF4, SLC18B1, EXOC1L, TNFAIP6, OR4C45, CCDC7, SPRR2D, HYAL4, PIK3CA, COLEC11, EDA, OR4K2, SHOC2, OR2H1,
RRP8, ILK, ATAT1, TRIM41, ABCC2, PRAMEF14, KRTAP19-6, PRAMEF13, ASB18, NOAZFP, THSD4, VN1R1, KASH5, HIC2, CRIPTO3, NEK2, MEI4, UGT2B15, A1CF, ABRAXAS1, CLEC4A, CLEC1A, KLB, POLG2, PSMD10,
ATG4A, METTL5, GPATCH2, CHGA, MINDY2, LMOD2, FTSJ1, IFI44L, CLK4, SLC9C2, SPDYE8, PKD2L2, CDCA4, ISY1-RAB43, SLC48A1, NDUFAF2, ZCCHC8, SH3BP5L, TMEM53, CYP7A1, GPX6, SOSTDC1, RNPEP, YEATS4, CCNY,
DIAPH2, ADAM17, TTC9, TAC1, RADX, PRR20G, ZKSCAN2, VAMP8, HSD17B4, GSTA3, BPIFC, SUPT20H, DEFB128, SAXO1, RRAGA, OR6C70, TBC1D23, THOC5, MYH2, MTRFR, WFDC10A, LAMP5, NF2, PCDHA13, LRRC18,
CPAMD8, ZNF774, MRE11, POM121L12, KIR2DL4, ARHGAP24, OR11H4, LACTB2, INPP4A, OR8K5, SMPDL3A, HLA-B, SNURF, PTRH2, LDHC, FIG4, CMAS, PKHD1, OR6N1, PCDHA12, SH3GL2, EPAS1, TMEM126A, TMOD1, MAIP1,
OR4M1, FABP4, OR52E5, GRID2, TLNRD1, KLHL28, NEIL1, ABCA10, HSFY2, NDUFB6, BMP5, OR12D2, CFHR2, AMY2B, OR2F1, SRCAP, OR2T11, SSPN, IL2, SFT2D1, OR8G3, PTBP2, HAVCR2, RRAGB, LRG1,
CETN1, FUBP3, CCP110, AHR, KRTAP21-2, KRTAP4-6, YOD1, SHROOM3, AGAP4, PCDHA10, TAS2R40, DZIP3, CDY1B, CDY2B, EIF2AK2, ADPRH, MTF2, GBP2, DDX25, UBQLNL, PUS3, GZMB, INSL4, VEPH1, PACRGL,
TESPA1, CNPY3, YY2, PDE4DIP, RPL11, ADIPOR2, TANK, SNX2, OR2C3, MS4A7, CDC73, MS4A14, DEFB115, ZNF366, OR4K17, IGBP1, IL17RD, LRRC9, KCTD20, ARHGAP26, B4GALT3, PXT1, TGM3, CCN5, GBA3,
RPL34, ETDB, PCDHA7, COL5A2, KBTBD2, FRMD7, RAB9B, PTPRC, ABCG2, BDH1, MALRD1, DEFA6, CCRL2, UPK1B, NFAT5, TGIF2LY, TGIF2LX, CAPRIN1, KAT14, HSD17B13, TAX1BP1, CACYBP, RNF20, NUDT2, TMPRSS11D,
HEMK2, PWWP3B, MTPAP, SMC4, AVL9, PFKFB2, POLE4, IL1RAPL1, DMTF1, TATDN2, H2AC4, SERTM2, SLC36A2, GNB5, WWC1, TAS2R3, KLRK1, GZMA, COL19A1, RAPGEF3, AGMO, ENPP4, APH1B, OR51B6, BATF,
KDM4A, EVI2B, CACNA1C, UNC13C, SPAG17, CUL9, SEC24D, STT3A, PXK, SVOPL, RWDD2B, COPS4, AADACL2, F9, KLRC3, FAM240B, PMP2, EHD1, FANCE, ZP3, MAGEA11, CYP4Z1, CCDC136, RPL3L, PPIAL4C,
GBP4, STXBP5L, COX4I1, GYPB, PTP4A1, BCL2L14, LINC02610, HSFX3, TAS2R30, GFRAL, XPA, ACTN3, ZDHHC24, PXMP2, NOCT, PPP1R37, ARHGEF11, TAF12, ATP13A5, RGS5, TRIM42, FXR1, LCN12, SRBD1, DDX11,
GLIPR1, FAM209A, PCDHB12, CDADC1, CFAP36, TIPARP, EXOC4, PLD3, SPATS2, BLOC1S1, GPR17, HSPA6, MKLN1, PPARGC1A, CLDN23, LENG1, ALDH1B1, BMX, CDH9, KLHDC2, SYNRG, NUDT12, ZPBP, API5, CDRT4,
COMMD5, MMP25, ATP1B3, CD2, RERG, ZNF608, IFI16, TMPRSS11B, MYH14, FKTN, IFTAP, TRPC4AP, DCAF7, REPIN1, ZNF775, OR2L2, NTMT2, OR1E2, NOXRED1, OR8B3, TYRO3, SEPSECS, UTP20, OR10H4, RFLNB,
ANKDD1B, PRSS38, OR10R2, DKK2, ARSH, NPIPA5, B3GALT2, FMNL2, AGTR2, IL5, ZFP69, NPIPB5, SUMF2, LMO3, SPATA45, DNTTIP2, GAGE12B, OR4D11, OR51T1, RTF1, TMEM17, GABRG2, OR5AN1, PRCP, COL4A2,
RPA4, HMGCLL1, CFHR3, KRTAP6-1, DIPK2B, EIF2S3B, TRAPPC12, TRDMT1, OR52A1, RNASEK, SLU7, PTTG1, RXYLT1, VPS45, SPATS1, C1QTNF7, CHRM2, KRTAP23-1, C1GALT1, CT45A8, BMPER, SULT1C3, FOXG1, ZNF391, KCNJ8,
IRAK3, VTA1, STYX, CCDC190, SUN5, TUBGCP5, TFAP2B, OR1A2, DRD3, PNKD, NAA30, TERB2, NICOL1, CFI, PCDHGA5, DNAJB1, TAF1B, MTMR2, HMHB1, KRTAP13-4, CUL5, OR2M2, KRTAP13-3, OR6C68, MTMR3,
MOK, PCDHGA12, ZNF765, OVCH2, SLC25A46, PPP1R42, CWC27, SEC61A1, NSG1, A4GNT, RMDN2, STX8, CFAP52, PLEKHO2, ZFP1, CCDC28A, TMED9, GPR55, PVRIG, GGACT, SLC17A8, CCL15, CLRN3, PIAS2, FSIP1,
OR6C1, SPATA31C1, VSIG4, PSMG4, PRDM9, CRYGA, PRPF39, PLSCR5, ZNF813, OR51L1, PELI2, ZNF595, LRRK2, CLCA2, HBB, USP20, CATSPERB, MAMLD1, BFAR, RCSD1, SDHAF3, TSPYL1, EXOC3, LCE1B, OR11H6,
PCTP, FAM3C, HEATR1, SPRR2F, CYP4X1, FGL1, LCE5A, PCDHA1, RIOK1, OR5H2, KGD4, PDPK1, RPL4, TMEM156, GALNT3, AMPD1, G6PC2, MYL6B, OR5AR1, SAP18, ISOC1, FKBP9, STAT4, OR56B2, FBXO4,
OR11H1, LRR1, MBIP, OR11H12, PCDHAC2, ABCG8, OR5P3, POLR1E, THSD1, GTF2E1, TMPRSS4, POU6F2, MMP3, SLC22A5, PYDC1, PDHB, MACROD2, CISD1, INPP1, DNAJC12, IL36RN, LPL, LRRC69, OR2Y1, TAF6,
CFAP221, SCML4, IRF1, PIK3C3, CYP3A7-CYP3A51P, KCNJ3, FRMD6, RBM25, NMT1, TRIM21, LECT2, CDKAL1, EYA4, DGLUCY, SPRR1B, RAD23B, GPX8, CCM2, MYL4, NREP, IFNG, ZBTB41, OR2A2, LACTB, ABCF1,
BTN1A1, CDK1, SLC25A2, PEDS1, FANCG, ZNF546, WDR89, RANGRF, MED7, TPD52L1, CPA6, KSR2, CTR9, IFNA8, OR6K6, CFAP126, EHF, OMG, KRTAP20-1, CCNT2, CPHXL2, IFT43, UNK, BAALC, TCF7L2,
OTOGL, MASTL, PRAMEF9, GABPA, SLC23A1, ATP6V1G2, TMIGD1, SEMG1, CETN2, AHI1, KLHDC10, SPATA31A1, KERA, SCN8A, OR5M3, MCTS2, ARLN, BLID, ZNF302, SERPINI2, SCGB2B2, SACK1B, MYH10, CYBRD1, ZSCAN21,
OR10C1, REXO5, MRPL48, BCL7A, MBD3L4, FER1L6, GPR85, NIM1K, GATA4, KIF18A, TNFSF13B, KLC3, EFCAB3, GANC, OR8U1, FBXO34, CMTM8, RCN1, SPPL2A, PMFBP1, SCGN, TMPRSS15, GNG10, SPNS1, PCDHA6,
ERN2, SOAT1, PCDHB3, CHRNA1, ZFHX2, THTPA, ARHGEF9, PRKAR1A, SMC5, PDE7B, MNAT1, ZNF155, LRRTM1, CPEB4, KIF23, ADAM20, VPS11, RNF217, MS4A1, FOLR2, NANOS3, DLX6, COPS5, RPS23, ST8SIA1,
SGCD, ARHGEF28, TMEM63B, RBBP9, ANO6, SCYGR10, CLCN5, DIS3L, ZNF589, RAET1E, CLDN14, NUS1, PRP4K, HOXA10-HOXA9, EPS8, IGSF6, FAM177B, LRRC71, EIF2B2, OR52D1, PRR27, SLC25A21, CFAP206, RFC3, PLEKHA3,
RPS27A, FKBP14, DISP2, RDH11, PCDHB16, SLC71A1, PLA1A, FAM171B, ZBTB39, SLC11A2, NBDY, CPLX4, CLEC1B, MAPKAPK5, ZDHHC22, ZNF525, TMEM273, LRRC61, SLC35A5, ZNF808, COPS7A, SLC26A7, PLA2G5, EDN1, OR10A2,
DPP7, NAPG, KCNIP1, TRPC1, DHRS9, SYNJ2BP, SYNJ2BP-COX16, OR2D3, DEFB109B, SERPINB3, CKAP2, CSTF3, FAM174A, PM20D2, RBL1, IL21, PDCD6IP, CCDC170, PLA2G12A, AS3MT, PATE2, MRPL37, OOSP1, RANBP2, IL36R,
OR1L6, ZYG11A, BROX, LRIT3, FAM13C, PCDHGB5, MAP4K2, CLCN3, DDHD2, FLVCR1, NPIPB11, FOXD4L5, BTK, RPL36A, ZCCHC13, FAF1, AOX1, CCDC146, UBXN10, CD200, SLC22A15, GPRC6A, STAP1, DEFB103A, NCAM1,
PROC, SIPA1L1, TAS2R20, P2RY10, DAB2, TTLL3, MNS1, IVNS1ABP, SEC62, PLSCR4, STAM2, OR10G6, CD46, MPP7, ZNF575, SLC35E3, ITIH6, ARMCX1, OR4N4, ZNF573, OR4N4C, CRYAB, GK, KLKB1, OR5H15,
CD300LF, SLTM, COQ2, SLAMF1, RAD51AP1, ZNF578, FERRY3, KLRF1, MRNIP, ACSM2A, DEFB108B, FOXR1, DGAT2L6, CSN1S1, ZBTB10, MIS18BP1, IARS2, IL18RAP, CCDC77, HTR4, RASSF4, OR2W1, WDPCP, RBL2, SYT1,
SLC35A3, VN1R5, TEX13D, SNRNP27, BTN3A3, DDX52, WDR49, NOL6, DCX, PRR32, ARHGAP11B, MEP1B, CAPN3, ARHGAP11A-SCG5, PSMB4, OGN, OR5B3, GOLPH3L, RAD52, ERC1, DHRS2, GPR22, H3-7, H3C13, RORA,
USP50, HPX, DBT, MRRF, RBM18, TBC1D7, ERCC3, MAT2B, LCA5, PLEKHS1, KCTD4, MRPL15, DAPK1, CCDC138, TGFB2, ZNF445, RGMB, DUSP14, OR4C3, PREX1, SMIM8, MIER3, PHOSPHO2, KLHL23, SLC38A4,
CFAP210, CCDC157, FRMPD4, RAPGEF6, SOD1, PM20D1, LANCL1, PADI4, ARHGEF5, GSTA2, NUDCD1, OR4C16, LYG1, CALD1, GZMK, BCKDHB, OPN5, OR10A7, ZNF585B, TNNC1, RHCE, BAHCC1, FAM114A1, METTL13, ANKRD30B,
ENAM, ADGRL4, PSMD3, TPRG1, ASAH2, MSI2, SCYL2, SCYGR1, CHST7, GTF3C5, WDR77, MRLN, CASR, RPS28, ASB14, OR4S1, ANKRD20A1, CYSTM1, TRAPPC4, RPS25, POPDC2, LRRC2, CNTNAP4, PALLD, ZNF705G,
ITM2B, LYAR, FXN, PDXDC1, PPT2, BRS3, ZBTB49, MLANA, TRIM59, OSBPL1A, WDR75, PDE8A, MRPL1, ZSCAN23, CCZ1B, KIN, ATP5F1C, SLC24A5, SETSIP, PDE6H, UQCRC1, ABCE1, ZNF528, OR11A1, SSR1,
RIMBP2, WDR72, TENT5D, COL25A1, BTN3A1, PPM1D, CDC42EP3, GUCY2F, GOLGA6L9, H1-1, PPIG, PCDHA11, TRPM6, FBXO25, HLA-F, SPAG16, CMKLR2, CROCC, ABT1, PCDHA2, TMEM123, ZNF623, PARP9, CIMAP3, RXRG,
FAM234B, ATP2C1, PKLR, TSPAN32, EIF1, CD300E, NOL4, PCDHB15, SCEL, RSPH9, SSX4, UGGT2, MMADHC, ZNF770, GDF5, RIBC1, PAFAH2, GALNTL5, NDUFC2-KCTD14, OLIG1, G3BP2, CA5B, SLCO1C1, SCGB1A1, RBPJ,
OR10G4, KIRREL3, AOPEP, ADAM7, YTHDF3, SAMD9, EIF3E, EMC2, TPRX1, PXYLP1, NAA20, MBOAT1, IL5RA, SPTLC1, RAB18, MC3R, RXFP3, CHIC1, GKN2, KRTAP9-3, KCNN4, CRYGD, OLAH, NEK5, TSR2,
PPL, JMY, ZFC3H1, GINM1, DMGDH, HDX, TBL1XR1, POU1F1, NPIPB3, NPIPB4, RNF133, EFCAB8, DEFB107A, PCDHGA6, AARD, NCSTN, PSMD14, ACE2, SUDS3, CLEC16A, PWP1, YLPM1, MRO, DUSP28, TNIP3,
PLEKHO1, RAB3C, PLCL1, CHRNB2, CASP9, OPN1SW, CHAF1B, FN3KRP, PBDC1, IPCEF1, SPATA12, SEH1L, ST7L, SPACA1, GLYATL1, RASSF6, FHL5, IDS, SPACA3, MVB12B, GEN1, ATP2B4, TM4SF19, SPINT4, NSF,
SPANXN1, HSPA4L, OR13F1, HMSD, RBM24, CCNB1IP1, RGPD2, CD40LG, DACT1, EIF3CL, THUMPD2, NPRL3, ERCC8, PTGFR, AQP9, RFX4, GAGE12C, GAGE1, GAGE13, GAGE12H, GAGE12J, GAGE12D, GAGE12E, GAGE12F, GAGE12G,
GAGE2E, GAGE2A, TSNAX-DT, VCF1, OR2T4, NANS, KRTAP19-8, SPATA17, COMMD3-BMI1, COMMD3, MRPS9, DEFB104B, UBAP2L, PGK2, ZNF311, PAICS, ANP32D, DDI1, CHCHD5, ANTXR2, MRPS34, RYBP, NASP, STAT6, DCAF4,
SRR, GUCA1ANB-GUCA1A, WDR36, RLF, SIDT1, CAV2, ADCK1, POMZP3, CDH10, ST6GAL1, CNOT10, HMGCS1, PEX2, OR51M1, CHMP7, COASY, CALR3, SPINK8, DMAP1, ITLN2, SNTB1, LYVE1, IMPG2, SOX12, ZNF276,
ACY1, ALPK2, NHSL2, WNT16, TRIML2, TYRP1, BRDT, FBXL5, EMCN, ZBED11, TNFSF11, DEFB132, OR51A2, ZC3H11B, MINDY1, PRUNE1, UBC, UTP4, GLIPR1L1, EIF1AD, COG4, MAPK6, SETDB2, CYLD, HHLA1,
ADGRL2, PCDHA9, NFKBIZ, TRIM64B, OPN1MW3, TRO, ATRIP, LMO2, ZNF572, ELOF1, AGR2, CNIH4, MMP1, FBXO38, ZNF532, PRL, ATMIN, SENP8, DCAF11, EZHIP, USP38, CYP17A1, ZNF689, SOS1, ZNF233,
PRKCI, PLCL2, BCAP29, BTNL2, GPR45, RAP2C, EPRS1, KMO, KCTD18, VRTN, ABCD4, PXDNL, APCS, BLNK, ZC3HC1, VWDE, NDFIP2, TICRR, H2AC11, TMPRSS11A, CCDC80, CDX4, LPO, MED21, ZNF705A,
KRTAP22-1, CETP, USP11, FUNDC1, RAPGEFL1, PEF1, CASP5, MITF, OLFML3, PNMA5
